Dendritic cell, Breast
Mus musculus, CellMarker 2.0

Cell Ontology: CL:0000451
Papers: Tissue-resident macrophages promote extracellular matrix homeostasis in the mammary gland stroma of nulliparous mice. eLife 2020 (PMID 32479261) | Aging-Associated Alterations in Mammary Epithelia and Stroma Revealed by Single-Cell RNA Sequencing. Cell reports 2020 (PMID 33378681)
Tissue: Breast
Condition: normal

Marker genes (6):
- Napsa (napsin A aspartic peptidase): experiment (PMID 33378681)
- Xcr1 (chemokine (C motif) receptor 1): experiment (PMID 32479261)
- Traf1 (TNF receptor-associated factor 1): experiment (PMID 33378681)
- Cd209a (CD209a antigen): experiment (PMID 33378681)
- Flt3 (FMS-like tyrosine kinase 3): experiment (PMID 33378681)
- Ccl22 (C-C motif chemokine ligand 22): experiment (PMID 32479261)
